Dmel\CG8281 (uncharacterized protein)
Drosophila melanogaster, TFLink, small- and large-scale evidence

Targets (72):
Acn Aldh7A1 atms CaMKI CG10479 CG11357 CG12963 CG12963-RB CG12963-RD CG13737 CG14085 CG14440 CG14441 CG17777 CG17777-RB CG32694 CG32694-RB CG32694-RD CG32741-RA CG33256-RA CG33557 CG34126 CG34126-RB CG3793 CG4291
CG43245 CG4409 CG6696 CG7997 CG8034 CG8281 CG8892 CG9747 cher cnc comm3 Dnaaf5 eIF2Bbeta Eip63F-1 elav ena Fkbp14 Gapdh2 Gli grh Hers jar Jhbp2 kraken l(2)k04810
l(2)k09913 Lk6 Lmpt Mad mam nAChRalpha5 Nup62 pbl pio RPA2 ssx t-cup tacc tacc-RA tacc-RE tmod tmod-RA tmod-RC Trf4 Tsp5D Ttc19 Ugalt
